Organism: Rattus norvegicus
Source: Gene Ontology annotations
Aspect: molecular function
Evidence codes: IBA biological aspect of ancestor; IDA direct assay; IEA electronic annotation; ISO sequence orthology

Genes annotated directly (5):
- Top1 (DNA topoisomerase I): enables, IDA PMID:1332866; IEA; IBA; ISO
- Top1mt (DNA topoisomerase I mitochondrial): enables, IEA; IBA
- Top3b (DNA topoisomerase III beta): enables, IEA; IBA
- Ly6h (lymphocyte antigen 6 family member H): enables, IEA
- Top3a (DNA topoisomerase III alpha): enables, IEA; IBA; ISO

GO term: DNA topoisomerase type I (single strand cut, ATP-independent) activity
Catalysis of a DNA topological transformation by transiently cleaving one DNA strand at a time to allow passage of another strand; changes the linking number by +1 per catalytic cycle.
Identifier: GO:0003917
Synonyms: type I DNA topoisomerase activity; type I topoisomerase activity
Parent terms: is a DNA topoisomerase activity
